Organism: Canis lupus familiaris
Source: Gene Ontology annotations
Aspect: molecular function
Evidence codes: IEA electronic annotation

Genes annotated directly (1):
- TRPV1: enables, IEA

Further genes annotated to more specific terms (1):
TRPA1

GO term: temperature-gated ion channel activity
Enables the transmembrane transfer of an ion by a channel that opens in response to a temperature stimulus (e.g. exposure to a temperature range different than the optimal temperature for that organism).
Identifier: GO:0097603
Synonyms: temperature gated ion channel activity; temperature-activated ion channel activity; temperature-dependent ion channel activity
Parent terms: is a monoatomic ion channel activity; is a gated channel activity
Child terms with annotated genes: temperature-gated cation channel activity (1)
